# Perlman syndrome

Organism: Xenopus tropicalis
Source: Alliance of Genome Resources disease annotations
Evidence codes: IEA electronic annotation

A syndrome characterized by polyhydramnios with neonatal macrosomia, nephromegaly, distinctive facial appearance, renal dysplasia, nephroblastomatosis, and predisposition to Wilms tumor. It shows similarities to Beckwith-Wiedemann syndrome.

Associated genes (1):
- dis3l2 (DIS3 like 3'-5' exoribonuclease 2): implicated via orthology, IEA based on DIS3L2 (Hsa), Dis3l2 (Dme), Dis3l2 (Mmu)

Identifier: DOID:0060476
Synonyms: DIS3L2-RELATED CONDITION; nephroblastomatosis, fetal ascites, macrosomia and Wilms tumor; nephroblastomatosis - fetal ascites - macrosomia - Wilms tumor; PRLMNS; renal hamartomas, nephroblastomatosis, and fetal gigantism
Parent terms: is a nephroblastoma; is a syndrome; is a Fetal Macrosomia
